# tRNA re-export from nucleus

Organism: Canis lupus familiaris
Source: Gene Ontology annotations
Aspect: biological process
Evidence codes: IEA electronic annotation

The directed movement from the nucleus to the cytoplasm of a tRNA that was previously exported to the cytoplasm and then imported back into the nucleus. The processes of primary tRNA export and secondary export (re-export) can be distinguished because in organisms in which tRNA splicing occurs in the cytoplasm, the export of a mature tRNA must occur by re-export.

Genes annotated directly (1):
- XPOT (exportin for tRNA): involved in, IEA

Identifier: GO:0071528
Synonyms: tRNA reexport from nucleus
Parent terms: is a tRNA export from nucleus
